Set: canal
Species: Homo sapiens
Database: Harmonizome dataset GeneRIF Biological Term Annotations
Set type: biological term
Association: gene-biological term associations from literature-supported statements describing functions of genes
Measurement: association by literature curation

Genes (26):
HGF, FGF2, PECAM1, CDH5, PDGFB, GRPR, ICAM1, HIF1A, RELA, TBXT, CCND1, COCH, NOS2, AKT1, NTN1, EGFR, KRT86, SRD5A2, CHD7, S100A1, MMP9, ITGAL, CD34, VEGFA, TGFB1,
S100A7
